Paris-Trousseau thrombocytopenia
Homo sapiens, Enrichr library Rare Diseases GeneRIF ARCHS4 Predictions

Set type: genes associated with a disease
Resource: https://www.ncbi.nlm.nih.gov/gene/about-generif

Genes (200):
ARHGAP45, PLCB2, STK4, APBB1IP, IL17RA, TMC8, TRANK1, CYTH4, XPO6, PIK3AP1, MCL1, RIN3, C11orf21, PTPRJ, TCIRG1, ARHGAP25, HCK, ACTR2, EHBP1L1, TLR8, STAT6, INPP4A, NBEAL2, RASA3, MGAT1,
MYO1F, TAGAP, HLA-A, ITGAX, CSK, SPI1, MAN2B1, TLR1, IL6R, IPCEF1, IL7R, AOAH, NLRC4, PACS1, PIK3CG, VSIR, ITGAM, PLXNC1, FGD3, VASP, LSP1, NOD2, SLFN5, AC013264.1, PLEKHO2,
SLC12A6, ADGRE2, TGFB1, SAMHD1, LCP1, PTK2B, CDC42SE1, MLLT6, SUN2, LYST, RASGRP2, PSTPIP1, PRKCD, WIPF1, FGL2, DOCK2, IL4R, PIK3R5, GRK6, WAS, GVINP1, LITAF, STK10, EVI2B, CCDC88B,
ARHGAP4, RASAL3, TLR4, PRKCH, ADGRE5, STX11, MPEG1, NLRC5, ARAP1, KLF13, RASSF2, CD53, TNFRSF1B, NLRP1, CYLD, NIN, MYO9B, SBNO2, PTPRC, TRAPPC10, MYO1G, CTSS, RNF149, DDX60L, FMNL1,
TLN1, MBNL1, SLC15A3, RBL2, RASSF5, PPM1M, THEMIS2, ELF4, FYB1, TXNIP, RAPGEF1, ADCY7, TLR2, HLA-B, PILRA, DOCK10, PRKCB, PARP14, PTPN6, CSF2RB, GMIP, SIGLEC9, KCNAB2, CHST11, MYH9,
STK38, DENND4B, CCDC88C, GBP2, CYBB, CYTH1, LYN, PIK3CD, SORL1, PSD4, COTL1, SMCHD1, NCKAP1L, ARHGEF2, GNAI2, CORO1A, STAT5B, ARRB2, OGFRL1, DOCK11, GPSM3, LRRC25, ADA2, MSN, RPS6KA1,
IL10RA, DGKZ, FGR, DOCK8, GRK2, SELPLG, SH3BP1, SMAP2, SSH2, LCP2, EVL, ETS1, LILRB2, MAP3K3, IKZF1, BTN3A1, HK3, EFHD2, AKAP13, APOBR, JAML, ARHGAP30, NCF2, TMEM127, PARVG,
EMILIN2, PREX1, ADAM8, IL16, CTB-133G6.1, PPP1R18, MARF1, FERMT3, ARHGAP27, HCLS1, AKNA, HLA-E, VAV1, SIRPA, CCR1, RNF213, ITGAL, IGF2R, CD4, LILRB3, RIPOR2, LAPTM5, TEP1, TMC6, ARHGEF1
